Microcephaly (part 3 of 5)
Homo sapiens, Human Phenotype Ontology gene annotations

Head circumference below 2 standard deviations below the mean for age and gender.

Identifier: HP:0000252
Synonyms: Abnormally small cranium; Abnormally small skull; Decreased circumference of cranium; Decreased size of cranium; Decreased size of skull; Reduced head circumference
Parent terms: is a Aplasia/Hypoplasia of the cerebrum; is a Decreased head circumference
Child terms with annotated genes: Secondary microcephaly (230); Primary microcephaly (101)

Genes with this phenotype in their diseases, continued:
- KCNH1: Temple-Baraitser syndrome (ORPHA:420561, frequent)
- KCNH5: Non-specific early-onset epileptic encephalopathy (ORPHA:442835, occasional)
- KCNJ2: Andersen-Tawil syndrome (OMIM:170390)
- KCNJ6: Keppen-Lubinsky syndrome (ORPHA:435628, very frequent); Keppen-Lubinsky syndrome (OMIM:614098)
- KCNK3 (potassium two pore domain channel subfamily K member 3): developmental delay with sleep apnea (OMIM:621402, 3/7)
- KCNMA1: Idiopathic Generalized Epilepsy 16 (OMIM:618596, 1/2)
- KCNN2: neurodevelopmental disorder with or without variable movement or behavioral abnormalities (OMIM:619725, 1/10)
- KCNQ2 (potassium voltage-gated channel subfamily Q member 2): Epilepsy of infancy with migrating focal seizures (ORPHA:293181, frequent)
- KCNT1: Epilepsy of infancy with migrating focal seizures (ORPHA:293181, frequent); developmental and epileptic encephalopathy, 14 (OMIM:614959, 4/8)
- KCTD7: progressive myoclonic epilepsy type 3 (OMIM:611726, 2/2); Progressive myoclonic epilepsy type 3 (ORPHA:263516, occasional)
- KDM2B: neurodevelopmental disorder with congenital cardiac defects and variable renal and ocular abnormalities (OMIM:621474, 4/14)
- KDM5A: El Hayek-Chahrour neurodevelopmental disorder (OMIM:620820, 2/9)
- KDM5C: KDM5C-related syndromic X-linked intellectual disability (ORPHA:85279, occasional); intellectual developmental disorder, X-linked, syndromic, Claes-Jensen type (OMIM:300534, 7/20)
- KDM6A: Kabuki syndrome (ORPHA:2322, frequent); Kabuki syndrome 2 (OMIM:300867, 2/4); Kabuki syndrome 1 (OMIM:147920, 7/18)
- KDM6B: neurodevelopmental disorder with coarse facies and mild distal skeletal abnormalities (OMIM:618505, 1/12)
- KDSR: Erythrokeratodermia variabilis (ORPHA:317, very frequent)
- KIF11: Microcephaly-chorioretinopathy-lymphedema syndrome (ORPHA:2526, very frequent); microcephaly with or without chorioretinopathy, lymphedema, or impaired intellectual development (OMIM:152950)
- KIF14: Autosomal recessive primary microcephaly (ORPHA:2512, very frequent); lethal fetal cerebrorenogenitourinary agenesis/hypoplasia syndrome (OMIM:616258, 2/2); microcephaly 20, primary, autosomal recessive (OMIM:617914, 7/9)
- KIF15: 21q22.11q22.12 microdeletion syndrome (ORPHA:261323, frequent); braddock-carey syndrome 2 (OMIM:619981, 1/1)
- KIF1A: intellectual disability, autosomal dominant 9 (OMIM:614255, 4/14)
- KIF1C: Autosomal spastic paraplegia type 58 (ORPHA:397946, frequent)
- KIF2A: complex cortical dysplasia with other brain malformations 3 (OMIM:615411, 2/2)
- KIF5A: myoclonus, intractable, neonatal (OMIM:617235, 1/2)
- KIF5C: complex cortical dysplasia with other brain malformations 2 (OMIM:615282, 1/1)
- KIFBP (kinesin family binding protein): Goldberg-Shprintzen syndrome (OMIM:609460); Goldberg-Shprintzen megacolon syndrome (ORPHA:66629, very frequent)
- KIT: Piebaldism (ORPHA:2884, occasional)
- KLHL20: neurodevelopmental disorder with early-onset seizures, facial dysmorphism, and behavioral abnormalities (OMIM:621390, 4/14)
- KMT2A: Wiedemann-Steiner syndrome (ORPHA:319182, occasional); Wiedemann-Steiner syndrome (OMIM:605130, 1/5)
- KMT2B: Dystonia 28 (ORPHA:589618, frequent); intellectual developmental disorder, autosomal dominant 68 (OMIM:619934, 7/8); dystonia 28, childhood-onset (OMIM:617284, 4/6)
- KMT2C: Kleefstra syndrome due to a point mutation (ORPHA:261652, occasional); Kleefstra syndrome 2 (OMIM:617768)
- KMT2D: Kabuki syndrome (ORPHA:2322, frequent); Kabuki syndrome 1 (OMIM:147920, 7/18)
- KNL1: Autosomal recessive primary microcephaly (ORPHA:2512, very frequent)
- KYNU: vertebral, cardiac, renal, and limb defects syndrome 2 (OMIM:617661, 1/2)
- L1CAM: X-linked complicated corpus callosum dysgenesis (ORPHA:1497, frequent); X-linked complicated corpus callosum dysgenesis (OMIM:304100); MASA syndrome (OMIM:303350)
- LAGE3: Galloway-Mowat syndrome (ORPHA:2065, very frequent)
- LAMB2: Pierson syndrome (OMIM:609049, 3/4)
- LARGE1: Congenital muscular dystrophy with intellectual disability (ORPHA:370968, frequent); muscular dystrophy-dystroglycanopathy (congenital with brain and eye anomalies), type A1 (OMIM:236670, 1/2); Walker-Warburg syndrome (ORPHA:899, occasional)
- LARP7: microcephalic primordial dwarfism, Alazami type (OMIM:615071, 4/9)
- LARS1: infantile liver failure syndrome 1 (OMIM:615438)
- LAS1L: Wilson-Turner syndrome (OMIM:309585, 2/14)
- LDHD: Lactic Aciduria due to D-Lactic Acid (OMIM:245450)
- LEMD2: Marbach-Rustad progeroid syndrome (OMIM:619322, 2/2)
- LEMD3: 12q14 microdeletion syndrome (ORPHA:94063, occasional)
- LETM1: Wolf-Hirschhorn syndrome (OMIM:194190, frequent); Wolf-Hirschhorn syndrome (ORPHA:280, very frequent)
- LFNG: Autosomal recessive spondylocostal dysostosis (ORPHA:2311, occasional)
- LGI1 (leucine rich glioma inactivated 1): Early infantile developmental and epileptic encephalopathy (ORPHA:1934, very rare)
- LIAS: lipoic acid synthetase deficiency (OMIM:614462, 1/1)
- LIG4: LIG4 syndrome (ORPHA:99812, very frequent); DNA ligase IV deficiency (OMIM:606593, 5/5)
- LIMK1: Williams syndrome (ORPHA:904, frequent)
- LINGO1: intellectual developmental disorder, autosomal recessive 64 (OMIM:618103, 4/5)
- LINS1: intellectual developmental disorder, autosomal recessive 27 (OMIM:614340, 4/4)
- LIPT2 (lipoyl(octanoyl) transferase 2): encephalopathy, neonatal severe, with lactic acidosis and brain abnormalities (OMIM:617668, 1/3)
- LMBRD2: developmental delay with variable neurologic and brain abnormalities (OMIM:619694, 7/10)
- LMNB1: microcephaly 26, primary, autosomal dominant (OMIM:619179, 13/13); Autosomal dominant primary microcephaly (ORPHA:2514, very frequent)
- LMX1B (LIM homeobox transcription factor 1 beta): 9q33.3q34.11 microdeletion syndrome (ORPHA:495818, frequent)
- LONP1: Pyruvate dehydrogenase E1-alpha deficiency (ORPHA:79243, occasional)
- LRP5: osteoporosis-pseudoglioma syndrome (OMIM:259770); Familial exudative vitreoretinopathy (ORPHA:891, occasional)
- LRPPRC: congenital lactic acidosis, Saguenay-Lac-Saint-Jean type (OMIM:220111, 1/10)
- LRRC7: autosomal dominant intellectual developmental disorder 77 (OMIM:621415, 5/11)
- LRRC8C: telangiectasia, impaired intellectual development, microcephaly, metaphyseal dysplasia, eye abnormalities, and short stature (OMIM:621056, 2/2)
- LSM11: Aicardi-Goutières syndrome (ORPHA:51, frequent)
- LSS: Alopecia-intellectual disability syndrome (ORPHA:2850, very frequent); alopecia-intellectual disability syndrome 4 (OMIM:618840, 3/11)
- LTC4S: Leukotriene C4 Synthase Deficiency (OMIM:614037)
- LUZP1: 1p36 deletion syndrome (ORPHA:1606, frequent)
- MAB21L1: Cerebello-oculo-facio-genital syndrome (ORPHA:495875, occasional); cerebellar, ocular, craniofacial, and genital syndrome (OMIM:618479, very rare)
- MACF1: lissencephaly 9 with complex brainstem malformation (OMIM:618325, 2/8)
- MAD1L1: mosaic variegated aneuploidy syndrome 7 with inflammation and tumor predisposition (OMIM:620189, 1/1)
- MAD2L2: Fanconi anemia (ORPHA:84, frequent); Fanconi anemia complementation group V (OMIM:617243, 1/1)
- MAFB: Duane retraction syndrome (ORPHA:233, occasional)
- MAN2B2: Congenital disorder of glycosylation, type 1EE (OMIM:621140, 1/1)
- MANF: diabetes, deafness, developmental delay, and short stature syndrome (OMIM:620651, 2/2)
- MAP1B: periventricular nodular heterotopia 9 (OMIM:618918, 1/1)
- MAPK1: Distal 22q11.2 microdeletion syndrome (ORPHA:261330, frequent); Noonan syndrome 13 (OMIM:619087, 1/7)
- MAPKAPK5: neurocardiofaciodigital syndrome (OMIM:619869, 2/3)
- MAPRE2: skin creases, congenital symmetric circumferential, 2 (OMIM:616734, 1/4); Multiple benign circumferential skin creases on limbs (ORPHA:2505, occasional)
- MARS1: spastic paraplegia 70, autosomal recessive (OMIM:620323, 1/2)
- MASP1: 3MC syndrome 1 (OMIM:257920)
- MAU2: Cornelia de Lange syndrome 7 (OMIM:621570, 7/12); Cornelia de Lange syndrome (ORPHA:199, very frequent)
- MBD5: intellectual developmental disorder, autosomal dominant 1 (OMIM:156200); 2q23.1 microdeletion syndrome (ORPHA:228402, frequent)
- MBOAT7: intellectual developmental disorder, autosomal recessive 57 (OMIM:617188, 3/16)
- MBTPS2 (membrane bound transcription factor peptidase, site 2): IFAP syndrome 1, with or without BRESHECK syndrome (OMIM:308205, 1/13); BRESEK syndrome (ORPHA:85284, very frequent); Ichthyosis follicularis-alopecia-photophobia syndrome (ORPHA:2273, occasional)
- MCM4 (minichromosome maintenance complex component 4): primary immunodeficiency with natural-killer cell deficiency and adrenal insufficiency (OMIM:609981, 3/4)
- MCM7: Autosomal recessive primary microcephaly (ORPHA:2512, very frequent)
- MCOLN1: Mucolipidosis type IV (ORPHA:578, occasional); mucolipidosis type IV (OMIM:252650)
- MCPH1: Autosomal recessive primary microcephaly (ORPHA:2512, very frequent)
- MCTP2: Distal deletion 15q syndrome (ORPHA:1596, frequent)
- MDGA2: Non-specific early-onset epileptic encephalopathy (ORPHA:442835, occasional)
- MECP2: X-linked intellectual disability-psychosis-macroorchidism syndrome (OMIM:300055, 1/1); MECP2-related severe neonatal encephalopathy (ORPHA:209370, frequent); intellectual developmental disorder, X-linked, syndromic, Lubs type (OMIM:300260, 1/7)
- MED23: intellectual developmental disorder, autosomal recessive 18, with or without epilepsy (OMIM:614249, 1/6)
- MED25: congenital cataract-microcephaly-nevus flammeus simplex-severe intellectual disability syndrome (OMIM:616449); Basel-Vanagaite-Smirin-Yosef syndrome (ORPHA:464738, frequent)
- MED27: neurodevelopmental disorder with spasticity, cataracts, and cerebellar hypoplasia (OMIM:619286, 4/14)
- MEG3: Kagami-Ogata syndrome due to paternal uniparental disomy of chromosome 14 (ORPHA:96334, occasional)
- MEIS2: cardiac malformation, cleft lip/palate, microcephaly, and digital anomalies (OMIM:600987); Cleft palate-congenital heart defect-intellectual disability syndrome due to 15q14 microdeletion (ORPHA:261190, frequent)
- MESD: osteogenesis imperfecta, type 20 (OMIM:618644, 3/5)
- MESP2 (mesoderm posterior bHLH transcription factor 2): Autosomal recessive spondylocostal dysostosis (ORPHA:2311, occasional)
- METTL27: Williams syndrome (ORPHA:904, frequent)
- METTL5: Autosomal recessive primary microcephaly (ORPHA:2512, very frequent)
- MFSD2A: microcephaly 15, primary, autosomal recessive (OMIM:616486, 3/3); Autosomal recessive primary microcephaly (ORPHA:2512, very frequent)
- MGAT2: MGAT2-congenital disorder of glycosylation (OMIM:212066)
- MGME1: Progressive external ophthalmoplegia-myopathy-emaciation syndrome (ORPHA:352447, very rare); mitochondrial DNA depletion syndrome 11 (OMIM:615084, 2/6)
- MICU1: Proximal myopathy with extrapyramidal signs (ORPHA:401768, occasional); proximal myopathy with extrapyramidal signs (OMIM:615673, 5/15)
- MID1: Opitz GBBB syndrome (ORPHA:2745, occasional); X-linked Opitz G/BBB syndrome (OMIM:300000, 2/7)
- MIPEP: lethal left ventricular non-compaction-seizures-hypotonia-cataract-developmental delay syndrome (OMIM:617228, 2/4)
- MIR17HG: Feingold syndrome type 2 (ORPHA:391646, very frequent)
- MKS1: Meckel syndrome (ORPHA:564, very frequent); Meckel syndrome, type 1 (OMIM:249000)
- MLYCD: Malonic aciduria (ORPHA:943, frequent)
- MMACHC: Methylmalonic acidemia with homocystinuria, type cblC (ORPHA:79282, frequent); methylmalonic aciduria and homocystinuria type cblC (OMIM:277400)
- MMP23B: 1p36 deletion syndrome (ORPHA:1606, frequent)
- MOCS1: sulfite oxidase deficiency due to molybdenum cofactor deficiency type A (OMIM:252150)
- MOCS2: sulfite oxidase deficiency due to molybdenum cofactor deficiency type B1 (OMIM:252160, 1/1)
- MOCS3: Molybdenum cofactor deficiency, type B2 (OMIM:621373, 1/1)
- MORC2: developmental delay, impaired growth, dysmorphic facies, and axonal neuropathy (OMIM:619090, 15/20); Autosomal dominant Charcot-Marie-Tooth disease type 2Z (ORPHA:466768, very rare)
- MPDU1: MPDU1-congenital disorder of glycosylation (OMIM:609180)
- MPDZ: hydrocephalus, nonsyndromic, autosomal recessive 2 (OMIM:615219, 1/4)
- MPLKIP: Trichothiodystrophy (ORPHA:33364, occasional); trichothiodystrophy 4, nonphotosensitive (OMIM:234050)
- MPV17: mitochondrial DNA depletion syndrome 6 (hepatocerebral type) (OMIM:256810, 4/26)
- MRAP: glucocorticoid deficiency 2 (OMIM:607398, 1/1)
- MRPS22: hypotonia with lactic acidemia and hyperammonemia (OMIM:611719); 46,XX gonadal dysgenesis (ORPHA:243, very rare)
- MRPS25: combined oxidative phosphorylation deficiency 50 (OMIM:619025, 1/1)
- MRPS28: combined oxidative phosphorylation deficiency 47 (OMIM:618958, 1/1)
- MRPS34: combined oxidative phosphorylation deficiency 32 (OMIM:617664, 3/6)
- MSH4: 46,XX gonadal dysgenesis (ORPHA:243, very rare)
- MSL2: Karayol-Borroto-Haghshenas neurodevelopmental syndrome (OMIM:620985, 3/16)
- MSMO1: microcephaly-congenital cataract-psoriasiform dermatitis syndrome (OMIM:616834, 1/1)
- MT-ATP6: Isolated ATP synthase deficiency (ORPHA:254913, occasional)
- MT-ATP8: Isolated ATP synthase deficiency (ORPHA:254913, occasional)
- MT-ND1: Isolated complex I deficiency (ORPHA:2609, occasional)
- MT-ND2: Isolated complex I deficiency (ORPHA:2609, occasional)
- MT-ND3: Isolated complex I deficiency (ORPHA:2609, occasional)
- MTFMT: combined oxidative phosphorylation defect type 15 (OMIM:614947, occasional)
- MTHFR: Homocystinuria due to methylene tetrahydrofolate reductase deficiency (ORPHA:395, very rare); homocystinuria due to methylene tetrahydrofolate reductase deficiency (OMIM:236250)
- MTHFS: neurodevelopmental disorder with microcephaly, epilepsy, and hypomyelination (OMIM:618367, 2/2)
- MTR: methylcobalamin deficiency type cblG (OMIM:250940, 2/3)
- MTRR: Methylcobalamin deficiency type cblE (ORPHA:2169, frequent)
- MTSS2: intellectual developmental disorder with ocular anomalies and distinctive facial features (OMIM:620086, 2/5)
- MVK: Mevalonic aciduria (ORPHA:29, very frequent); mevalonic aciduria (OMIM:610377, 2/3)
- MYCN: Feingold syndrome type 1 (OMIM:164280); Feingold syndrome type 1 (ORPHA:391641, very frequent)
- MYH3: Autosomal recessive multiple pterygium syndrome (ORPHA:2990, frequent); contractures, pterygia, and spondylocarpotarsal fusion syndrome 1A (OMIM:178110, very rare); Freeman-Sheldon syndrome (OMIM:193700)
- MYMK: Carey-Fineman-Ziter syndrome 1 (OMIM:254940); Carey-Fineman-Ziter syndrome (ORPHA:1358, frequent)
- MYMX: Carey-Fineman-Ziter syndrome (ORPHA:1358, frequent)
- MYO18B (myosin XVIIIB): Klippel-Feil anomaly-myopathy-facial dysmorphism syndrome (OMIM:616549, 2/2)
- MYSM1: bone marrow failure syndrome 4 (OMIM:618116, very rare)
- MYT1L (myelin transcription factor 1 like): MYT1L-related developmental delay-intellectual disability-obesity syndrome (ORPHA:647799, occasional)
- NAA10 (N-alpha-acetyltransferase 10, NatA catalytic subunit): Ogden syndrome (OMIM:300855); Microphthalmia, Lenz type (ORPHA:568, frequent); microphthalmia, syndromic 1 (OMIM:309800)
- NAA60: basal ganglia calcification, idiopathic, 9, autosomal recessive (OMIM:620786, 2/10)
- NACC1: Severe neurodevelopmental disorder with feeding difficulties-stereotypic hand movement-bilateral cataract (ORPHA:500545, frequent)
- NADK2: progressive encephalopathy with leukodystrophy due to DECR deficiency (OMIM:616034, 2/2); Progressive encephalopathy with leukodystrophy due to DECR deficiency (ORPHA:431361, frequent)
- NAGS: Hyperammonemia due to N-acetylglutamate synthase deficiency (ORPHA:927, very rare)
- NALCN: Congenital limbs-face contractures-hypotonia-developmental delay syndrome (ORPHA:562528, occasional); hypotonia, infantile, with psychomotor retardation and characteristic facies 1 (OMIM:615419, 2/2)
- NANS: spondyloepimetaphyseal dysplasia, Genevieve type (OMIM:610442)
- NAPB: developmental and epileptic encephalopathy 107 (OMIM:620033, 1/1)
- NARS1: neurodevelopmental disorder with microcephaly, impaired language, and gait abnormalities (OMIM:619091, 24/24); neurodevelopmental disorder with microcephaly, impaired language, epilepsy, and gait abnormalities (OMIM:619092, 6/8)
- NARS2 (asparaginyl-tRNA synthetase 2, mitochondrial): combined oxidative phosphorylation defect type 24 (OMIM:616239)
- NAV3: neurodevelopmental disorder with poor or absent speech, dysmorphic facies, and behavioral abnormalities (OMIM:621182, 9/15)
- NBEA: neurodevelopmental disorder with or without early-onset generalized epilepsy (OMIM:619157, 3/24)
- NBN: Nijmegen breakage syndrome (ORPHA:647, very frequent); Nijmegen breakage syndrome (OMIM:251260, 11/11)
- NCAPD3: Autosomal recessive primary microcephaly (ORPHA:2512, very frequent); microcephaly 22, primary, autosomal recessive (OMIM:617984, 2/2)
- NCAPG2: Khan-Khan-Katsanis syndrome (OMIM:618460, 2/2)
- NCAPH: microcephaly 23, primary, autosomal recessive (OMIM:617985, 1/1)
- NCF1: Williams syndrome (ORPHA:904, frequent)
- NDC1: neurodevelopmental disorder with achalasia, polyneuropathy, and alacrima (OMIM:621328, 1/5)
- NDE1: NDE1-related microhydranencephaly (OMIM:605013, 2/2)
- NDP: Norrie disease (ORPHA:649, occasional); Familial exudative vitreoretinopathy (ORPHA:891, occasional)
- NDUFA1 (NADH:ubiquinone oxidoreductase subunit A1): Isolated complex I deficiency (ORPHA:2609, occasional)
- NDUFA11: Isolated complex I deficiency (ORPHA:2609, occasional)
- NDUFA2: mitochondrial complex I deficiency, nuclear type 13 (OMIM:618235, 1/2)
- NDUFA6: Isolated complex I deficiency (ORPHA:2609, occasional)
- NDUFA8: mitochondrial complex I deficiency, nuclear type 37 (OMIM:619272, 1/1)
- NDUFA9: Isolated complex I deficiency (ORPHA:2609, occasional)
- NDUFAF1 (NADH:ubiquinone oxidoreductase complex assembly factor 1): Isolated complex I deficiency (ORPHA:2609, occasional)
- NDUFAF2: Isolated complex I deficiency (ORPHA:2609, occasional)
- NDUFAF3: Isolated complex I deficiency (ORPHA:2609, occasional)
- NDUFAF4: Isolated complex I deficiency (ORPHA:2609, occasional)
- NDUFAF5: Isolated complex I deficiency (ORPHA:2609, occasional)
- NDUFAF8: Isolated complex I deficiency (ORPHA:2609, occasional)
- NDUFB10 (NADH:ubiquinone oxidoreductase subunit B10): Isolated complex I deficiency (ORPHA:2609, occasional)
- NDUFB11: Microphthalmia with linear skin defects syndrome (ORPHA:2556, occasional); Isolated complex I deficiency (ORPHA:2609, occasional); linear skin defects with multiple congenital anomalies 1 (OMIM:309801, 1/8)
- NDUFB3: Isolated complex I deficiency (ORPHA:2609, occasional)
- NDUFB9: Isolated complex I deficiency (ORPHA:2609, occasional)
- NDUFC2 (NADH:ubiquinone oxidoreductase subunit C2): mitochondrial complex I deficiency, nuclear type 36 (OMIM:619170, 1/3)
- NDUFS1 (NADH:ubiquinone oxidoreductase core subunit S1): mitochondrial complex I deficiency, nuclear type 5 (OMIM:618226, 1/3); Isolated complex I deficiency (ORPHA:2609, occasional)
- NDUFS2: Isolated complex I deficiency (ORPHA:2609, occasional)
- NDUFS3: Isolated complex I deficiency (ORPHA:2609, occasional)
- NDUFS4 (NADH:ubiquinone oxidoreductase subunit S4): mitochondrial complex I deficiency, nuclear type 1 (OMIM:252010, 1/2); Isolated complex I deficiency (ORPHA:2609, occasional)
- NDUFS6: Isolated complex I deficiency (ORPHA:2609, occasional)
- NDUFS7: Isolated complex I deficiency (ORPHA:2609, occasional)
- NDUFS8: Isolated complex I deficiency (ORPHA:2609, occasional)
- NDUFV1 (NADH:ubiquinone oxidoreductase core subunit V1): Isolated complex I deficiency (ORPHA:2609, occasional)
- NDUFV2: mitochondrial complex I deficiency, nuclear type 7 (OMIM:618229); Isolated complex I deficiency (ORPHA:2609, occasional)
- NECAP1: Non-specific early-onset epileptic encephalopathy (ORPHA:442835, occasional)
- NEK9: Nevus comedonicus syndrome (ORPHA:64754, occasional)
- NELFA (negative elongation factor complex member A): Wolf-Hirschhorn syndrome (ORPHA:280, very frequent)
- NEUROD2: Early infantile developmental and epileptic encephalopathy (ORPHA:1934, very rare)
- NEXMIF: Epilepsy with myoclonic-atonic seizures (ORPHA:1942, very rare)
- NF1: 17q11.2 microduplication syndrome (ORPHA:139474, frequent)
- NFASC: neurodevelopmental disorder with central and peripheral motor dysfunction (OMIM:618356, very rare)
- NFIX (nuclear factor I X): 19p13.3 microduplication syndrome (ORPHA:447980, very frequent)
- NGLY1: congenital disorder of deglycosylation 1 (OMIM:615273, 6/8)
- NHEJ1: Cernunnos-XLF deficiency (ORPHA:169079, very frequent); Cernunnos-XLF deficiency (OMIM:611291, 10/11)
- NHP2: dyskeratosis congenita, autosomal recessive 1 (OMIM:224230)
- NIN: Seckel syndrome (ORPHA:808, very frequent); Seckel syndrome 7 (OMIM:614851, 2/2); Microcephalic primordial dwarfism, Dauber type (ORPHA:319675, frequent)
- NIPA1 (NIPA magnesium transporter 1): 15q11.2 microdeletion syndrome (ORPHA:261183, occasional)
- NIPA2: 15q11.2 microdeletion syndrome (ORPHA:261183, occasional)
- NIPBL: Cornelia de Lange syndrome 1 (OMIM:122470, 39/46); Cornelia de Lange syndrome (ORPHA:199, very frequent)
- NKX2-1: Brain-lung-thyroid syndrome (ORPHA:209905, very rare)
- NKX3-2: spondylo-megaepiphyseal-metaphyseal dysplasia (OMIM:613330, 1/3)
- NODAL (nodal growth differentiation factor): Septopreoptic holoprosencephaly (ORPHA:280195, occasional); Semilobar holoprosencephaly (ORPHA:220386, frequent); Microform holoprosencephaly (ORPHA:280200, frequent); 3 more
- NOP10: dyskeratosis congenita, autosomal recessive 1 (OMIM:224230)
- NOTCH3: autosomal recessive cerebral arteriopathy with subcortical infarcts and leukoencephalopathy 1 (OMIM:621295, 5/14)
- NR5A1 (nuclear receptor subfamily 5 group A member 1): 46,XX gonadal dysgenesis (ORPHA:243, very rare)
- NRCAM: neurodevelopmental disorder with neuromuscular and skeletal abnormalities (OMIM:619833, 3/6)
- NSD1: 5q35 microduplication syndrome (ORPHA:228415, very frequent)
- NSD2: Rauch-Steindl syndrome (OMIM:619695, 6/6); Wolf-Hirschhorn syndrome (OMIM:194190, frequent); Wolf-Hirschhorn syndrome (ORPHA:280, very frequent)
- NSDHL: CK syndrome (OMIM:300831); CK syndrome (ORPHA:251383, very frequent)
- NSMCE2: Seckel syndrome (ORPHA:808, very frequent); Seckel syndrome 10 (OMIM:617253)
- NSRP1: neurodevelopmental disorder with spasticity, seizures, and brain abnormalities (OMIM:620001, 5/6)
- NSUN2: intellectual developmental disorder, autosomal recessive 5 (OMIM:611091, 9/11)
- NSUN3: combined oxidative phosphorylation deficiency 48 (OMIM:619012, 1/1)
- NSUN6: intellectual developmental disorder, autosomal recessive 82 (OMIM:620779, 1/3)
- NTNG2: neurodevelopmental disorder with behavioral abnormalities, absent speech, and hypotonia (OMIM:618718, 5/14)
- NTRK2: Non-specific early-onset epileptic encephalopathy (ORPHA:442835, occasional)
- NUBPL: Isolated complex I deficiency (ORPHA:2609, occasional)
- NUP107: Galloway-Mowat syndrome 7 (OMIM:618348, 8/8); 46,XX gonadal dysgenesis (ORPHA:243, very rare); Galloway-Mowat syndrome (ORPHA:2065, very frequent)
- NUP133: Galloway-Mowat syndrome 8 (OMIM:618349, 1/4); Galloway-Mowat syndrome (ORPHA:2065, very frequent)
- NUP214: encephalopathy, acute, infection-induced, susceptibility to, 9 (OMIM:618426, 3/3)
- NUP37: Autosomal recessive primary microcephaly (ORPHA:2512, very frequent)
- NUP54: dystonia 37, early-onset, with striatal lesions (OMIM:620427, 1/3)
- NUP85: Seckel syndrome (ORPHA:808, very frequent)
- NUS1: congenital disorder of glycosylation, type Iaa (OMIM:617082, 2/2); Non-specific early-onset epileptic encephalopathy (ORPHA:442835, occasional)
- OCLN: Pseudo-TORCH syndrome type 1 (ORPHA:1229, very frequent); pseudo-TORCH syndrome 1 (OMIM:251290)
- OFD1 (OFD1 centriole and centriolar satellite protein): Joubert syndrome 10 (OMIM:300804, 1/9); orofaciodigital syndrome I (OMIM:311200)
- OGT: intellectual developmental disorder, X-linked 106 (OMIM:300997, 2/5)
- OPLAH: 5-oxoprolinase deficiency (ORPHA:33572, occasional)
- ORC1: Meier-Gorlin syndrome 1 (OMIM:224690); Ear-patella-short stature syndrome (ORPHA:2554, very frequent)
- ORC4 (origin recognition complex subunit 4): Meier-Gorlin syndrome 2 (OMIM:613800, 2/3); Ear-patella-short stature syndrome (ORPHA:2554, very frequent)
- ORC6: Meier-Gorlin syndrome 3 (OMIM:613803, 2/3); Ear-patella-short stature syndrome (ORPHA:2554, very frequent)
- OSGEP: Galloway-Mowat syndrome 3 (OMIM:617729, 2/2); Galloway-Mowat syndrome (ORPHA:2065, very frequent)
- OSTM1: autosomal recessive osteopetrosis 5 (OMIM:259720, 2/4)
- OTUD5: multiple congenital anomalies-neurodevelopmental syndrome, X-linked (OMIM:301056, 5/10)
- OTUD6B: intellectual developmental disorder with dysmorphic facies, seizures, and distal limb anomalies (OMIM:617452, 9/12); Early-onset seizures-distal limb anomalies-facial dysmorphism-global developmental delay syndrome (ORPHA:505237, frequent)
- PACS1: Schuurs-Hoeijmakers syndrome (ORPHA:329224, occasional)
- PACS2: Non-specific early-onset epileptic encephalopathy (ORPHA:442835, occasional)
- PAH: phenylketonuria (OMIM:261600); Maternal phenylketonuria syndrome (ORPHA:2209, frequent)
- PAK3: intellectual developmental disorder, X-linked 30 (OMIM:300558, 4/7)
- PALB2: Fanconi anemia complementation group N (OMIM:610832, 16/18); Fanconi anemia (ORPHA:84, frequent)
- PAN2: developmental delay with variable cardiac and renal congenital anomalies and dysmorphic facies (OMIM:621384, 1/2)
- PAPPA2: Short stature, Dauber-Argente type (OMIM:619489, 7/7)
- PARN: Hoyeraal-Hreidarsson syndrome (ORPHA:3322, very frequent); dyskeratosis congenita, autosomal recessive 6 (OMIM:616353, 4/4)
- PARS2: Non-specific early-onset epileptic encephalopathy (ORPHA:442835, occasional)
- PAX3: Waardenburg syndrome type 3 (OMIM:148820); Waardenburg syndrome type 3 (ORPHA:896, very frequent)
- PAX6: WAGR syndrome (ORPHA:893, frequent)
- PCDHGC4: neurodevelopmental disorder with poor growth and skeletal anomalies (OMIM:619880, 12/19)
- PCGF2: turnpenny-fry syndrome (OMIM:618371)
- PCK1: Phosphoenolpyruvate carboxykinase deficiency (ORPHA:2880, very rare)
- PCK2: Phosphoenolpyruvate carboxykinase deficiency (ORPHA:2880, very rare)
- PCNA: ataxia-telangiectasia-like disorder 2 (OMIM:615919, 3/4); PCNA-related progressive neurodegenerative photosensitivity syndrome (ORPHA:438134, occasional)
- PCNT (pericentrin): Seckel syndrome (ORPHA:808, very frequent); microcephalic osteodysplastic primordial dwarfism type II (OMIM:210720); Microcephalic osteodysplastic primordial dwarfism type II (ORPHA:2637, very frequent)
- PDCD6IP: Autosomal recessive primary microcephaly (ORPHA:2512, very frequent)
- PDE2A: intellectual developmental disorder with paroxysmal dyskinesia or seizures (OMIM:619150, 1/2)
- PDHA1: pyruvate dehydrogenase E1-alpha deficiency (OMIM:312170); Pyruvate dehydrogenase E1-alpha deficiency (ORPHA:79243, occasional)
- PDHX: pyruvate dehydrogenase E3-binding protein deficiency (OMIM:245349); Pyruvate dehydrogenase E3-binding protein deficiency (ORPHA:255182, occasional)
- PDPN: 1p36 deletion syndrome (ORPHA:1606, frequent)
- PET100 (PET100 cytochrome c oxidase chaperone): mitochondrial complex IV deficiency, nuclear type 12 (OMIM:619055, 1/10)
- PEX1: Zellweger syndrome (ORPHA:912, frequent)
- PEX10: Zellweger syndrome (ORPHA:912, frequent)
- PEX11B: Zellweger syndrome (ORPHA:912, frequent)
- PEX12: Zellweger syndrome (ORPHA:912, frequent)
- PEX13: Zellweger syndrome (ORPHA:912, frequent)
- PEX14: Zellweger syndrome (ORPHA:912, frequent)
- PEX16: Zellweger syndrome (ORPHA:912, frequent)
- PEX19: peroxisome biogenesis disorder 12A (Zellweger) (OMIM:614886); Zellweger syndrome (ORPHA:912, frequent)
- PEX2: Zellweger syndrome (ORPHA:912, frequent)
- PEX26 (peroxisomal biogenesis factor 26): Zellweger syndrome (ORPHA:912, frequent)
- PEX3: Zellweger syndrome (ORPHA:912, frequent)
- PEX5: rhizomelic chondrodysplasia punctata type 5 (OMIM:616716, 4/4); Zellweger syndrome (ORPHA:912, frequent)
- PEX6: Zellweger syndrome (ORPHA:912, frequent)
- PEX7: rhizomelic chondrodysplasia punctata type 1 (OMIM:215100)
- PGAP1 (post-GPI attachment to proteins inositol deacylase 1): intellectual disability, autosomal recessive 42 (OMIM:615802, 3/4)
- PGAP2: hyperphosphatasia with impaired intellectual development syndrome 3 (OMIM:614207, 1/3)
